PMC6734087 F2
Homo sapiens, Enrichr library PFOCR Pathways 2023

Study: PMC6734087
Set type: genes read from a pathway figure of a published paper
Resource: https://pfocr.wikipathways.org/

Genes (11):
TGFBR2, MTOR, SMAD3, CDH5, SNAI1, SMAD2, TWIST1, SNAI2, SMAD7, SMAD4, SMAD6
